Disease: cancer
Species: Homo sapiens
Database: Rat Genome Database disease ontology annotations
Description: A disease of cellular proliferation that is malignant and primary, characterized by uncontrolled cellular proliferation, local cell invasion and metastasis.
Identifier: DOID:162
Synonyms: cancers; malignant neoplasm; malignant tumor; primary cancer
Parent terms: is a disease of cellular proliferation
Child terms with annotated genes: organ system cancer (16920); cell type cancer (16086)
Further genes annotated only to more specific terms: 17061
Evidence codes: IAGP association of genotype and phenotype; ISO sequence orthology

Genes annotated directly (8):
- EPHB4 (EPH receptor B4): IAGP from ClinVar
- LRP1B (LDL receptor related protein 1B): IAGP from ClinVar
- GSTT1 (glutathione S-transferase theta 1): IAGP PMID:12552971
- BRCA2 (BRCA2 DNA repair associated): ISO PMID:16964288
- LRRK2 (leucine rich repeat kinase 2): susceptibility, IAGP PMID:20818610
- ATM (ATM serine/threonine kinase): IAGP from ClinVar; IAGP from ClinVar PMID:10234507; IAGP from ClinVar PMID:10330348; 24 more
- FGFR4 (fibroblast growth factor receptor 4): IAGP from ClinVar; IAGP from ClinVar PMID:25741868; IAGP from ClinVar PMID:32934698
- RECQL (RecQ like helicase): IAGP from ClinVar
